Gene set: abnormal primitive streak elongation
Species: Mus musculus (genes given as human orthologs)
Database: Harmonizome dataset MPO Gene-Phenotype Associations
Description: any anomaly in the process by which the primitive streak extends anteriorly and elongates towards the distal (cranial) end of the embryo to reach its full length (Mammalian Phenotype Ontology, MP_0012685)
Link: http://www.informatics.jax.org/searches/Phat.cgi?id=MP:0012685
Set type: phenotype
Association: gene-phenotype associations from phenotyping studies of knockout mice
Measurement: association by various assays depending on phenotype

Genes (11):
- BPTF (bromodomain PHD finger transcription factor)
- EOMES (eomesodermin)
- FGF8 (fibroblast growth factor 8)
- FOXA2 (forkhead box A2)
- FRS2 (fibroblast growth factor receptor substrate 2)
- GDF3 (growth differentiation factor 3)
- LHX1 (LIM homeobox 1)
- OTX2 (orthodenticle homeobox 2)
- RAB7A (RAB7A, member RAS oncogene family)
- SMAD2 (SMAD family member 2)
- ZIC3 (Zic family zinc finger 3)
